Krueppel-associated box-related
Homo sapiens, Harmonizome dataset InterPro Predicted Protein Domain Annotations

Link: https://www.ebi.ac.uk/interpro/entry/IPR003655
Set type: protein domain
Association: protein-protein domain associations by sequence similarity to domain signatures
Measurement: association by computational motif search

Genes (8):
- SSX4B (SSX family member 4B)
- SSX3 (SSX family member 3)
- SSX2 (SSX family member 2)
- PRDM9 (PR/SET domain 9)
- PRDM7 (PR/SET domain 7)
- SSX1 (SSX family member 1)
- SSX5 (SSX family member 5)
- SSX7 (SSX family member 7)
